# positive regulation of glutamate receptor signaling pathway

Organism: Canis lupus familiaris
Source: Gene Ontology annotations
Aspect: biological process
Evidence codes: IEA electronic annotation

Any process that activates or increases the frequency, rate or extent of glutamate receptor signaling pathway.

Genes annotated directly: involved in, IEA (6):
- PRNP (prion protein)
- NECAB2 (N-terminal EF-hand calcium binding protein 2)
- SHANK3 (SH3 and multiple ankyrin repeat domains 3)
- FOLH1B (folate hydrolase 1B)
- ADRB2 (adrenoceptor beta 2)
- EPHB2 (EPH receptor B2)

Identifier: GO:1900451
Synonyms: activation of glutamate signaling pathway; activation of glutamate signalling pathway; positive regulation of glutamate signaling pathway; positive regulation of glutamate signalling pathway; up regulation of glutamate receptor signaling pathway; up regulation of glutamate signaling pathway
Parent terms: is a positive regulation of signal transduction; is a regulation of glutamate receptor signaling pathway
Regulates: positively regulates glutamate receptor signaling pathway
